Organism: Mus musculus
Source: Alliance of Genome Resources curated wild-type expression (part 6 of 11)
Aspect: anatomical structure
Further genes annotated only to more specific terms: 519

Genes expressed here, continued:
- Idh3g: (TS22, RNA in situ) PMID:17626619
- Ier3ip1: (TS27, RT-PCR) PMID:21937600
- Ier5: (TS23, RNA in situ) PMID:16602821; (TS28, RNA in situ) PMID:16602821
- Ifi44: (TS28, RNA in situ) PMID:16602821; (TS23, RNA in situ) PMID:16602821
- Ifit1: (TS22, RNA in situ) PMID:14681479
- Ifnar1: (TS22, RNA in situ) PMID:12466854; (TS23, RNA in situ) PMID:16602821; 1 more
- Ifnar2: (TS22, RNA in situ) PMID:12466854
- Ifng: (TS28, knock-in reporter) PMID:24194600
- Ifngr2: (TS22, RNA in situ) PMID:12466854; (TS22, RNA in situ) PMID:14681479
- Ift172: (TS28, knock-in reporter) PMID:24194600
- Ift22: (TS28, knock-in reporter) PMID:24194600
- Ift43: (TS28, knock-in reporter) PMID:24194600
- Ift46: (TS28, RT-PCR) PMID:25722189
- Ift70a2: (TS28, knock-in reporter) PMID:24194600
- Ift74: (TS28, knock-in reporter) PMID:24194600
- Ift88: (TS28, knock-in reporter) PMID:24194600
- Igdcc3: (TS27, knock-in reporter) PMID:11486040; (TS21, knock-in reporter) PMID:11486040; 3 more
- Igdcc4: (TS28, northern) PMID:10708514; (TS28, RNA in situ) PMID:10708514
- Igf1: (TS28, RNA in situ) PMID:16602821; (TS27, RT-PCR) PMID:20596079; 2 more
- Igf1r: (TS27, western) PMID:20596079; (TS28, RT-PCR)
- Igf2: (TS22, RNA in situ) PMID:14681479; (TS22, RT-PCR) PMID:16679559; 1 more
- Igf2r: (TS28, RT-PCR)
- Igfbp2: (TS28, RNA in situ) PMID:16602821; (TS23, RNA in situ) PMID:16602821
- Igfbp3: (TS28, knock-in reporter) PMID:24194600
- Igfbp5: (TS28, RNA in situ) PMID:16602821; (TS22, RNA in situ) PMID:21440680; 1 more
- Igfbp7: (TS28, RT-PCR)
- Igfbpl1: (TS26, RNA in situ) PMID:17175204; (TS22, RNA in situ) PMID:14681479; 1 more
- Igh-V7183: (TS28, RT-PCR)
- Igkc: (TS28, RT-PCR)
- Igsf11: (TS28, knock-in reporter) PMID:24194600
- Igsf21: (TS28, western) PMID:28864826; (TS28, knock-in reporter) PMID:28864826
- Igsf9 (immunoglobulin superfamily, member 9): (TS28, immunohistochemistry) PMID:15340157
- Ikzf4: (TS28, RNA in situ) PMID:16602821; (TS23, RNA in situ) PMID:16602821
- Il10rb: (TS22, RNA in situ) PMID:14681479; (TS22, RNA in situ) PMID:12466854
- Il12a: (TS28, knock-in reporter) PMID:24194600
- Il15: (TS28, knock-in reporter) PMID:24194600
- Il1rapl2: (TS24, RNA in situ) PMID:11587848
- Il2rg: (TS28, RT-PCR)
- Il33: (TS28, immunohistochemistry) PMID:24076135; (TS28, knock-in reporter) PMID:24194600
- Il34: (TS28, RT-PCR) PMID:20504948
- Il6ra: (TS28, knock-in reporter) PMID:24194600
- Il6st: (TS28, knock-in reporter) PMID:24194600
- Il7: (TS27, RT-PCR) PMID:8873768; (TS28, RT-PCR) PMID:8873768
- Ilk: (TS28, knock-in reporter) PMID:24194600; (TS28, RNA in situ) PMID:15226823; 1 more
- Ilrun: (TS28, knock-in reporter) PMID:24194600
- Impa1: (TS28, western) PMID:23205734; (TS22, RNA in situ) PMID:14681479
- Impa2: (TS28, western) PMID:23205734; (TS28, RT-PCR) PMID:17460611
- Impact: (TS28, RNA in situ) PMID:9256468
- Ina: (TS23, RNA in situ) PMID:7720210; (TS28, RNA in situ) PMID:7720210; 1 more
- Inf2: (TS28, knock-in reporter) PMID:24194600
- Ing2: (TS28, knock-in reporter) PMID:24194600
- Inhbb: (TS28, knock-in reporter) PMID:24194600
- Inka2: (TS28, northern) PMID:26292052
- Inmt: (TS22, RNA in situ) PMID:14681479
- Ino80d: (TS28, knock-in reporter) PMID:24194600
- Inpp5a: (TS28, RT-PCR) PMID:26051944; (TS28, western) PMID:26051944; 1 more
- Inpp5e: (TS28, western) PMID:26051944; (TS28, knock-in reporter) PMID:24194600
- Inpp5f: (TS22, RNA in situ) PMID:15964807
- Inpp5j: (TS22, RNA in situ) PMID:14681479
- Inppl1: (TS22, RNA in situ) PMID:14681479
- Ins2: (TS28, RT-PCR)
- Insig2: (TS28, RNA in situ) PMID:16602821; (TS23, RNA in situ) PMID:16602821
- Insl5: (TS28, RT-PCR)
- Insm1 (insulinoma-associated 1): (TS22, RNA in situ) PMID:21440680; (TS22, RNA in situ) PMID:14681479
- Insm2: (TS28, RNA in situ) PMID:16602821; (TS28, RNA in situ) PMID:21343251; 1 more
- Ints10: (TS28, knock-in reporter) PMID:24194600
- Ints12: (TS28, knock-in reporter) PMID:24194600
- Intu: (TS28, RNA in situ) PMID:16602821; (TS23, RNA in situ) PMID:16602821
- Invs: (TS23, RNA in situ) PMID:21267068
- Ip6k2: (TS28, RNA in situ) PMID:15226823; (TS22, RNA in situ) PMID:14681479
- Ipo13: (TS23, immunohistochemistry) PMID:23605716; (TS21, immunohistochemistry) PMID:23605716
- Ipo8: (TS23, RNA in situ) PMID:16602821; (TS28, knock-in reporter) PMID:24194600; 1 more
- Ipo9: (TS21, immunohistochemistry) PMID:23605716; (TS23, immunohistochemistry) PMID:23605716
- Ipp (IAP promoted placental gene): (TS28, knock-in reporter) PMID:24194600
- Ippk: (TS28, knock-in reporter) PMID:24194600
- Irak4: (TS28, RNA in situ) PMID:16602821; (TS23, RNA in situ) PMID:16602821
- Irf9: (TS28, RT-PCR)
- Irgm1: (TS28, RT-PCR)
- Irs1: (TS28, RT-PCR)
- Irx1: (TS27, RNA in situ) PMID:15618518; (TS28, knock-in reporter) PMID:24194600; 1 more
- Irx2 (Iroquois homeobox 2): (TS22, RNA in situ) PMID:14681479
- Irx3: (TS28, immunohistochemistry) PMID:35935334; (TS28, RNA in situ) PMID:16602821; 1 more
- Isca1: (TS28, knock-in reporter) PMID:24194600
- Isl1: (TS21, RT-PCR) PMID:28560839
- Isl2: (TS21, RT-PCR) PMID:28560839
- Islr2: (TS22, RNA in situ) PMID:14681479; (TS28, RT-PCR) PMID:19123979
- Itch: (TS28, knock-in reporter) PMID:24194600
- Itga2: (TS28, RT-PCR)
- Itga3: (TS22, RNA in situ) PMID:14681479; (TS23, RNA in situ) PMID:16602821; 1 more
- Itga4: (TS28, RT-PCR); (TS22, RNA in situ) PMID:14681479
- Itga5: (TS28, RT-PCR)
- Itga6: (TS28, RT-PCR)
- Itga7: (TS28, RT-PCR)
- Itgb1: (TS28, RNA in situ) PMID:16602821; (TS28, RT-PCR); 1 more
- Itgb2: (TS28, RT-PCR)
- Itgb4: (TS28, RT-PCR)
- Itgb5: (TS28, RT-PCR)
- Itln1: (TS28, immunohistochemistry) PMID:15222482
- Itm2b: (TS28, RNA in situ) PMID:16602821; (TS23, RNA in situ) PMID:16602821
- Itm2c: (TS28, RNA in situ) PMID:16602821; (TS23, RNA in situ) PMID:16602821
- Itpk1: (TS28, knock-in reporter) PMID:19482943
- Itpr1: (TS28, RT-PCR) PMID:30995482; (TS22, RNA in situ) PMID:9986730; 2 more
- Itsn1: (TS22, RNA in situ) PMID:14681479
- Itsn2: (TS28, RNA in situ) PMID:16602821; (TS23, RNA in situ) PMID:16602821
- Ivd: (TS22, RNA in situ) PMID:14681479
- Iws1: (TS28, immunohistochemistry) PMID:30208029
- Jag1: (TS23, RNA in situ) PMID:16602821; (TS28, RNA in situ) PMID:16602821
- Jag2: (TS28, knock-in reporter) PMID:24194600; (TS28, RNA in situ) PMID:16602821; 2 more
- Jak1: (TS28, RT-PCR)
- Jak2: (TS28, RT-PCR)
- Jak3: (TS28, RT-PCR)
- Jam2: (TS22, RNA in situ) PMID:14681479; (TS28, knock-in reporter) PMID:24194600
- Jam3: (TS28, knock-in reporter) PMID:24194600
- Jarid2: (TS22, RNA in situ) PMID:14681479
- Jazf1: (TS28, knock-in reporter) PMID:24194600
- Jmjd6: (TS28, northern) PMID:14645847; (TS23, RNA in situ) PMID:16602821; 1 more
- Jph4: (TS28, RNA in situ) PMID:16602821; (TS23, RNA in situ) PMID:16602821
- Jtb: (TS28, knock-in reporter) PMID:24194600
- Jun: (TS28, northern) PMID:7656403; (TS26, northern) PMID:7656403; 3 more
- Junb: (TS28, knock-in reporter) PMID:24194600
- Jund: (TS28, RT-PCR)
- Jup: (TS28, knock-in reporter) PMID:24194600; (TS28, RT-PCR)
- Kat5 (K(lysine) acetyltransferase 5): (TS28, northern) PMID:19362146
- Kat6a: (TS28, knock-in reporter) PMID:24646517
- Kat6b: (TS24, RNA in situ) PMID:10821753; (TS25, RNA in situ) PMID:10821753; 1 more
- Katna1: (TS28, RT-PCR) PMID:30448058
- Katnal1: (TS28, RT-PCR) PMID:30448058
- Katnb1: (TS28, knock-in reporter) PMID:24194600
- Kbtbd3: (TS27, RNA in situ) PMID:15618518
- Kcna1: (TS28, knock-in reporter) PMID:24194600
- Kcnab2: (TS28, RNA in situ) PMID:16602821; (TS23, RNA in situ) PMID:16602821; 1 more
- Kcnab3 (potassium voltage-gated channel, shaker-related subfamily, beta member 3): (TS28, RNA in situ) PMID:16602821; (TS23, RNA in situ) PMID:16602821
- Kcnb1: (TS28, knock-in reporter) PMID:24194600
- Kcnb2: (TS22, RNA in situ) PMID:20015959
- Kcnc1: (TS28, RT-PCR) PMID:21912965
- Kcnc2: (TS28, RT-PCR) PMID:21912965; (TS28, knock-in reporter) PMID:24194600
- Kcnc3 (potassium voltage gated channel, Shaw-related subfamily, member 3): (TS28, RT-PCR) PMID:21912965
- Kcnc4: (TS28, RT-PCR) PMID:21912965
- Kcng4: (TS28, knock-in reporter) PMID:24194600
- Kcnh1: (TS28, RT-PCR)
- Kcnh2: (TS28, RNA in situ) PMID:14643686; (TS21, RNA in situ) PMID:14643686; 1 more
- Kcnh3: (TS28, knock-in reporter) PMID:24194600
- Kcnh5: (TS28, RT-PCR); (TS28, RNA in situ) PMID:16602821; 2 more
- Kcnh6: (TS28, RNA in situ) PMID:14643686; (TS28, RNase protection) PMID:14643686; 1 more
- Kcnh7: (TS21, RNA in situ) PMID:14643686; (TS28, RNA in situ) PMID:14643686; 1 more
- Kcnip1: (TS28, RT-PCR) PMID:16112838
- Kcnip2: (TS28, RT-PCR) PMID:16112838
- Kcnip3: (TS28, northern) PMID:11161465; (TS28, RT-PCR) PMID:16112838; 1 more
- Kcnip4 (Kv channel interacting protein 4): (TS28, RT-PCR) PMID:16112838; (TS28, RNA in situ) PMID:16602821; 1 more
- Kcnj10: (TS28, knock-in reporter) PMID:24194600
- Kcnj11: (TS28, knock-in reporter) PMID:24194600
- Kcnj12: (TS28, RT-PCR)
- Kcnj14: (TS28, RNA in situ) PMID:15226823
- Kcnj15: (TS22, RNA in situ) PMID:14681479
- Kcnj2 (potassium inwardly-rectifying channel, subfamily J, member 2): (TS28, RT-PCR)
- Kcnj3: (TS25, RNA in situ) PMID:8630252; (TS28, RT-PCR); 2 more
- Kcnj6: (TS25, RNA in situ) PMID:8630252; (TS22, RNA in situ) PMID:12466854; 12 more
- Kcnj9: (TS28, RT-PCR); (TS25, RNA in situ) PMID:8630252; 4 more
- Kcnma1: (TS28, RT-PCR); (TS28, RT-PCR) PMID:30995482
- Kcnn1 (potassium intermediate/small conductance calcium-activated channel, subfamily N, member 1): (TS28, knock-in reporter) PMID:24194600
- Kcnq2: (TS28, RT-PCR); (TS28, RNA in situ) PMID:9666519
- Kctd13: (TS28, RNA in situ) PMID:16602821; (TS28, western) PMID:29088697; 2 more
- Kctd18: (TS28, RNA in situ) PMID:16602821; (TS23, RNA in situ) PMID:16602821
- Kdm1b: (TS22, RNA in situ) PMID:14681479
- Kdm4b: (TS27, RNA in situ) PMID:27023172; (TS23, RNA in situ) PMID:27023172; 2 more
- Kdm5b: (TS22, RNA in situ) PMID:14516692
- Kdm5c: (TS27, RT-PCR) PMID:31691806
- Kdm6b: (TS24, RNA in situ) PMID:23103168; (TS28, RT-PCR) PMID:25370275; 1 more
- Kdm8: (TS28, knock-in reporter) PMID:24194600
- Kdr: (TS28, RT-PCR)
- Kera: (TS28, RNA in situ) PMID:16602821; (TS23, RNA in situ) PMID:16602821
- Khk: (TS28, RNA in situ) PMID:16602821; (TS23, RNA in situ) PMID:16602821
- Kif11: (TS22, RNA in situ) PMID:14681479
- Kif15: (TS28, RNA in situ) PMID:15226823; (TS22, RNA in situ) PMID:14681479
- Kif17: (TS23, RNA in situ) PMID:16602821; (TS28, western) PMID:10846156; 1 more
- Kif18a: (TS28, RNA in situ) PMID:16602821; (TS23, RNA in situ) PMID:16602821
- Kif1a: (TS28, western) PMID:9115736; (TS23, RNA in situ) PMID:21267068
- Kif1b: (TS28, RT-PCR) PMID:23055939; (TS28, knock-in reporter) PMID:24194600; 2 more
- Kif21a: (TS28, knock-in reporter) PMID:24194600; (TS28, western) PMID:22465342
- Kif26b: (TS28, knock-in reporter) PMID:24194600
- Kif3a (kinesin family member 3A): (TS28, western) PMID:9115736
- Kif3b: (TS28, immunohistochemistry) PMID:7559760
- Kif3c: (TS28, RNA in situ) PMID:11331403; (TS28, knock-in reporter) PMID:24194600
- Kif4: (TS22, RNA in situ) PMID:14681479
- Kif5a: (TS23, RNA in situ) PMID:16602821; (TS28, RNA in situ) PMID:16602821; 1 more
- Kif5b: (TS22, RNA in situ) PMID:14681479
- Kifc1: (TS22, RNA in situ) PMID:14681479
- Kifc2: (TS28, western) PMID:9115736; (TS22, RNA in situ) PMID:14681479
- Kifc3: (TS28, knock-in reporter) PMID:24194600
- Kifc5b (kinesin family member C5B): (TS22, RNA in situ) PMID:14681479
- Kirrel2: (TS28, RNA in situ) PMID:20004188; (TS22, immunohistochemistry) PMID:20004188; 1 more
- Kirrel3 (kirre like nephrin family adhesion molecule 3): (TS28, RNA in situ) PMID:15908127; (TS21, RNA in situ) PMID:15908127
- Kiss1r: (TS28, knock-in reporter) PMID:24194600
- Kit: (TS25, RNA in situ) PMID:1699718; (TS22, RNA in situ) PMID:14681479
- Kitl: (TS22, RNA in situ) PMID:14681479
- Kiz: (TS23, RNA in situ) PMID:16602821; (TS28, RNA in situ) PMID:16602821
- Klc1: (TS23, RNA in situ) PMID:16602821; (TS28, RNA in situ) PMID:16602821
- Klf10: (TS28, RNA in situ) PMID:16602821; (TS24, RT-PCR) PMID:20201061; 3 more
- Klf11: (TS24, RT-PCR) PMID:20201061; (TS27, RT-PCR) PMID:20201061; 1 more
- Klf13: (TS22, RNA in situ) PMID:14681479
- Klf16: (TS22, RNA in situ) PMID:11744383
- Klf3: (TS27, RNA in situ) PMID:15618518; (TS28, RT-PCR)
- Klf7: (TS28, knock-in reporter) PMID:24194600
- Klf9: (TS28, knock-in reporter) PMID:24194600
- Klhdc2: (TS28, knock-in reporter) PMID:24194600
- Klhdc7a (kelch domain containing 7A): (TS28, knock-in reporter) PMID:24194600
- Klhl3 (kelch-like 3): (TS28, knock-in reporter) PMID:24194600
- Klk1b4: (TS28, RNA in situ) PMID:16602821; (TS23, RNA in situ) PMID:16602821
- Klk6 (kallikrein related-peptidase 6): (TS28, RT-PCR) PMID:11950511; (TS28, western) PMID:11950511
- Klk8: (TS23, RNA in situ) PMID:16602821; (TS28, RNA in situ) PMID:16602821
- Kmt2e (lysine (K)-specific methyltransferase 2E): (TS22, RNA in situ) PMID:14681479
- Kmt5b: (TS28, RNA in situ) PMID:36897941; (TS27, RNA in situ) PMID:36897941
- Kndc1: (TS28, RNA in situ) PMID:17984326; (TS28, western) PMID:17984326; 7 more
- Kpna1: (TS28, RT-PCR)
- Kpna2: (TS28, RT-PCR); (TS22, RNA in situ) PMID:14681479
- Kpna4: (TS22, RNA in situ) PMID:14681479
- Kpnb1: (TS21, immunohistochemistry) PMID:23605716; (TS23, immunohistochemistry) PMID:23605716
- Kras: (TS28, RT-PCR)
- Kremen1: (TS23, RNA in situ) PMID:21267068; (TS22, RNA in situ) PMID:14681479
- Krit1: (TS28, knock-in reporter) PMID:24194600; (TS28, RNA in situ) PMID:16602821; 1 more
- Krt18: (TS23, RNA in situ) PMID:16602821; (TS28, RNA in situ) PMID:16602821
- Krt19: (TS23, RNA in situ) PMID:16602821; (TS28, RNA in situ) PMID:16602821
- Krtap11-1: (TS22, RNA in situ) PMID:12466854
- Krtap3-3: (TS23, RNA in situ) PMID:16602821; (TS28, RNA in situ) PMID:16602821
- Ksr1: (TS28, western) PMID:12133899; (TS28, RT-PCR) PMID:12133899
- Kyat1: (TS22, RNA in situ) PMID:14681479
- L1cam: (TS27, immunohistochemistry) PMID:22821687; (TS22, RNA in situ) PMID:14681479
- Lalba: (TS22, RNA in situ) PMID:14681479
- Lama1: (TS28, RT-PCR) PMID:23472759
- Lama2: (TS28, RT-PCR) PMID:23472759
- Lama4: (TS28, RT-PCR) PMID:23472759; (TS28, knock-in reporter) PMID:24194600
- Lama5: (TS28, RT-PCR) PMID:23472759
- Lamb1: (TS28, immunohistochemistry) PMID:23472759; (TS28, RT-PCR) PMID:23472759
- Lamb2: (TS28, RT-PCR) PMID:23472759
- Lamb3: (TS28, RT-PCR); (TS28, RT-PCR) PMID:23472759; 2 more
- Lamc1: (TS23, RNA in situ) PMID:16602821; (TS28, RT-PCR) PMID:23472759; 2 more
- Lamc2: (TS28, RT-PCR) PMID:23472759; (TS25, immunohistochemistry) PMID:22222602; 3 more
- Lamc3: (TS28, RNA in situ) PMID:16602821; (TS28, RT-PCR) PMID:23472759; 1 more
- Lamp2: (TS28, RNA in situ) PMID:16602821; (TS23, RNA in situ) PMID:16602821
- Lamtor1: (TS28, knock-in reporter) PMID:24194600
- Lamtor4: (TS28, RNA in situ) PMID:15226823
- Lancl1: (TS22, RNA in situ) PMID:14681479
- Lap3: (TS22, RNA in situ) PMID:14681479
- Laptm4a: (TS28, RT-PCR)
- Laptm5: (TS28, RT-PCR)
- Large1: (TS28, RT-PCR) PMID:15044550
- Lars1: (TS22, RNA in situ) PMID:14681479
- Lasp1: (TS27, RNA in situ) PMID:15618518
- Lats2: (TS28, RT-PCR); (TS28, knock-in reporter)
- Lcat: (TS22, RNA in situ) PMID:14681479
- Ldb1 (LIM domain binding 1): (TS28, RNA in situ) PMID:15226823; (TS28, RNA in situ) PMID:16602821; 3 more
- Ldha: (TS22, RNA in situ) PMID:14681479
- Ldlr: (TS28, western) PMID:21518694; (TS28, RT-PCR) PMID:9726247; 1 more
- Lef1: (TS28, knock-in reporter) PMID:24194600; (TS22, RNA in situ) PMID:14681479; 1 more
- Leng8: (TS28, RNA in situ) PMID:16602821; (TS23, RNA in situ) PMID:16602821
- Lep: (TS28, RT-PCR)
- Lepr: (TS23, RNA in situ) PMID:16602821; (TS28, RT-PCR); 3 more
- Leprotl1: (TS28, knock-in reporter) PMID:24194600
- Letmd1: (TS28, RNA in situ) PMID:15226823
- Lgals3bp: (TS28, RT-PCR)
- Lgi1 (leucine-rich repeat LGI family, member 1): (TS28, RT-PCR) PMID:18563303
- Lgi3: (TS28, RNA in situ) PMID:16545924; (TS28, RT-PCR) PMID:16545924
- Lhb: (TS28, RT-PCR)
- Lhfpl3: (TS28, RT-PCR) PMID:30995482
- Lhpp: (TS28, western) PMID:36460727
- Lhx1: (TS28, RNA in situ) PMID:16602821; (TS22, RNA in situ) PMID:17953485; 5 more
- Lhx2: (TS28, RNA in situ) PMID:16602821; (TS23, RNA in situ) PMID:16602821; 2 more
- Lhx3: (TS28, RNA in situ) PMID:16602821; (TS22, RNA in situ) PMID:14681479; 1 more
- Lhx4: (TS22, RNA in situ) PMID:14681479; (TS28, RNA in situ) PMID:15226823
- Lhx5: (TS27, RNA in situ) PMID:15618518; (TS21, immunohistochemistry) PMID:24594479; 4 more
- Lhx6: (TS23, RNA in situ) PMID:16602821; (TS28, RNA in situ) PMID:16602821
- Lhx9: (TS27, RNA in situ) PMID:15618518; (TS23, RNA in situ) PMID:16602821; 3 more
- Lifr: (TS28, knock-in reporter) PMID:24194600
- Lig1: (TS22, RNA in situ) PMID:14681479
- Lima1: (TS28, knock-in reporter) PMID:24194600
- Limch1: (TS28, knock-in reporter) PMID:24194600; (TS28, RNA in situ) PMID:16602821; 1 more
- Limd2: (TS28, RNA in situ) PMID:16602821; (TS23, RNA in situ) PMID:16602821
- Limk1: (TS28, RT-PCR)
- Limk2: (TS28, immunohistochemistry) PMID:16399995; (TS22, immunohistochemistry) PMID:16399995
- Lims1: (TS28, RNA in situ) PMID:16602821; (TS23, RNA in situ) PMID:16602821
- Lin28b: (TS28, knock-in reporter) PMID:24194600
- Lingo1: (TS28, western) PMID:18186492; (TS23, RNA in situ) PMID:16602821; 8 more
- Lipg: (TS22, RNA in situ) PMID:14681479
- Lix1: (TS22, RNA in situ) PMID:14681479
- Llgl1: (TS27, RNA in situ) PMID:15618518; (TS22, RNA in situ) PMID:14681479
- Lmbr1: (TS28, RT-PCR)
- Lmbr1l (limb region 1 like): (TS28, knock-in reporter); (TS28, RT-PCR)
- Lmnb1: (TS28, RT-PCR); (TS28, RNA in situ) PMID:15226823
- Lmo1: (TS28, northern) PMID:2052354; (TS26, RNA in situ) PMID:2052354; 2 more
- Lmo2: (TS22, RNA in situ) PMID:14681479; (TS28, northern) PMID:2034676
- Lmo3: (TS22, RNA in situ) PMID:21440680
- Lmo4 (LIM domain only 4): (TS28, northern) PMID:9840944; (TS28, RNA in situ) PMID:19111533; 3 more
- Lmx1a (LIM homeobox transcription factor 1 alpha): (TS21, knock-in reporter) PMID:21440093; (TS24, RNA in situ) PMID:12351192; 4 more
- Lnx1: (TS28, RNA in situ) PMID:11922143
- Lnx2: (TS28, northern) PMID:11922143; (TS28, RNA in situ) PMID:11922143
- Lpar1 (lysophosphatidic acid receptor 1): (TS28, RNA in situ) PMID:16602821; (TS28, RNA in situ) PMID:30847983; 9 more
- Lpar2: (TS24, RT-PCR) PMID:30847983; (TS28, RNA in situ) PMID:30847983; 7 more
- Lpar3: (TS23, RNA in situ) PMID:16602821; (TS28, RNA in situ) PMID:16602821; 1 more
- Lpar4: (TS26, RT-PCR) PMID:30847983; (TS27, RT-PCR) PMID:30847983; 5 more
- Lpar6: (TS24, RT-PCR) PMID:30847983; (TS28, knock-in reporter) PMID:24194600; 5 more
- Lpcat1: (TS28, RNA in situ) PMID:15226823
- Lpp: (TS28, knock-in reporter) PMID:24194600
- Lrch1: (TS28, knock-in reporter) PMID:24194600
- Lrfn2: (TS23, RNA in situ) PMID:16602821; (TS28, RNA in situ) PMID:16602821; 1 more
- Lrfn3: (TS28, knock-in reporter) PMID:24194600
- Lrfn5: (TS28, RNA in situ) PMID:16602821; (TS23, RNA in situ) PMID:16602821
- Lrig1: (TS28, RNA in situ) PMID:26651291; (TS22, RNA in situ) PMID:14681479
- Lrig2: (TS22, RNA in situ) PMID:26651291; (TS23, RNA in situ) PMID:16602821; 2 more
- Lrig3: (TS23, RNA in situ) PMID:16602821; (TS28, RNA in situ) PMID:26651291; 1 more
- Lrit2: (TS28, RNA in situ) PMID:15226823
- Lrp1: (TS28, knock-in reporter) PMID:24194600
- Lrp10: (TS23, RNA in situ) PMID:16602821; (TS28, RNA in situ) PMID:16602821
- Lrp12: (TS23, RNA in situ) PMID:16602821; (TS28, RNA in situ) PMID:16602821
- Lrp4: (TS26, RT-PCR) PMID:30352686
- Lrp5: (TS28, RT-PCR); (TS23, RNA in situ) PMID:21267068; 2 more
- Lrp8: (TS23, RNA in situ) PMID:10380922; (TS28, RNA in situ) PMID:17045962
- Lrpap1: (TS23, RNA in situ) PMID:16602821; (TS28, RNA in situ) PMID:16602821
- Lrrc3: (TS22, RNA in situ) PMID:14681479
- Lrrc4: (TS28, RNA in situ) PMID:16602821; (TS23, RNA in situ) PMID:16602821
- Lrrc47: (TS28, RNA in situ) PMID:16602821; (TS23, RNA in situ) PMID:16602821
- Lrrc49: (TS28, knock-in reporter) PMID:24194600
- Lrrc59: (TS28, RNA in situ) PMID:15226823
- Lrrc8a: (TS28, knock-in reporter) PMID:24194600
- Lrrcc1 (leucine rich repeat and coiled-coil domain containing 1): (TS28, knock-in reporter) PMID:24194600
- Lrrfip1: (TS28, knock-in reporter) PMID:24194600
- Lrrk1: (TS27, RNA in situ) PMID:20403420
- Lrrk2: (TS27, RNA in situ) PMID:20403420; (TS27, RNA in situ) PMID:23675505; 6 more
- Lrrn3: (TS23, RNA in situ) PMID:16602821; (TS23, RNA in situ) PMID:14643680; 1 more
- Lrrtm1: (TS23, RNA in situ) PMID:16602821; (TS28, RNA in situ) PMID:16602821
- Lrrtm3: (TS28, RT-PCR) PMID:17098871; (TS28, RT-PCR) PMID:26776509; 3 more
- Lrrtm4: (TS26, RNA in situ) PMID:26776509; (TS28, RT-PCR) PMID:26776509; 1 more
- Lsamp: (TS22, RNA in situ) PMID:14681479
- Lss: (TS22, RNA in situ) PMID:12466854; (TS22, RNA in situ) PMID:14681479
- Lta4h: (TS28, knock-in reporter) PMID:24194600
- Ltbr: (TS28, RT-PCR)
- LTO1: (TS23, RNA in situ) PMID:21267068
- Luc7l3: (TS28, RNA in situ) PMID:16602821; (TS23, RNA in situ) PMID:16602821
- Lum: (TS28, knock-in reporter) PMID:24194600
- Ly6h (lymphocyte antigen 6 family member H): (TS23, RNA in situ) PMID:16602821; (TS28, RNA in situ) PMID:16236524; 1 more
- Ly6k: (TS23, RNA in situ) PMID:16602821; (TS28, immunohistochemistry) PMID:20920470; 1 more
- Lyn: (TS28, RT-PCR)
- Lynx1: (TS23, RNA in situ) PMID:16602821; (TS28, RNA in situ) PMID:16602821; 1 more
- Lypd1: (TS23, RNA in situ) PMID:21267068
- Lypd6: (TS23, RNA in situ) PMID:16602821; (TS28, RNA in situ) PMID:16602821
- Lypd6b: (TS28, knock-in reporter) PMID:24194600
- Lypla1: (TS28, knock-in reporter) PMID:24194600
- Lztfl1: (TS28, RNA in situ) PMID:15226823
- Lzts3: (TS28, RNA in situ) PMID:16602821; (TS23, RNA in situ) PMID:16602821
- Mab21l1: (TS28, northern) PMID:10349626; (TS28, northern) PMID:10556287; 2 more
- Mab21l2: (TS28, northern) PMID:10556287
- Macf1: (TS28, RNA in situ) PMID:16602821; (TS23, RNA in situ) PMID:16602821; 1 more
- Macir: (TS28, knock-in reporter) PMID:24194600
- Maco1: (TS25, RNA in situ) PMID:15255972
- Macrod2: (TS28, western) PMID:30227424; (TS26, RNA in situ) PMID:17586838
- Macroh2a1: (TS23, RNA in situ) PMID:16602821; (TS28, RNA in situ) PMID:16602821; 1 more
- Mad2l1: (TS22, RNA in situ) PMID:21440680
- Mad2l2: (TS28, western) PMID:23463509; (TS25, RT-PCR) PMID:23463509
- Mafk: (TS27, RNA in situ) PMID:15618518
- Mag: (TS28, RT-PCR); (TS28, knock-in reporter) PMID:24194600; 1 more
- Mageh1: (TS22, RNA in situ) PMID:14681479
- Malat1: (TS28, RNA in situ) PMID:16602821; (TS28, RNA in situ) PMID:22718948; 1 more
- Man1a2: (TS23, RNA in situ) PMID:16602821; (TS28, RNA in situ) PMID:16602821; 1 more
- Man1c1: (TS28, RNA in situ) PMID:17121831; (TS27, RNA in situ) PMID:17121831; 3 more
- Man2b1: (TS22, RNA in situ) PMID:14681479
- Manf: (TS23, RNA in situ) PMID:16602821; (TS28, RNA in situ) PMID:16602821; 2 more
- Maoa: (TS23, RNA in situ) PMID:16602821; (TS22, RNA in situ) PMID:14681479; 1 more
- Maob: (TS23, RNA in situ) PMID:16602821; (TS28, RNA in situ) PMID:16602821
- Map1b: (TS28, RNA in situ) PMID:16602821; (TS23, RNA in situ) PMID:16602821
- Map1lc3a: (TS21, RNA in situ) PMID:18069693
- Map1lc3b (microtubule-associated protein 1 light chain 3 beta): (TS21, RNA in situ) PMID:18069693
- Map2 (microtubule-associated protein 2): (TS23, RNA in situ) PMID:16602821; (TS28, immunohistochemistry) PMID:19830834; 1 more
- Map2k2: (TS22, RNA in situ) PMID:14681479
- Map2k4: (TS28, immunohistochemistry) PMID:10095085; (TS22, RNA in situ) PMID:14681479; 1 more
- Map2k6: (TS28, RT-PCR); (TS22, RNA in situ) PMID:14681479
- Map3k1: (TS28, RT-PCR)
- Map3k12: (TS22, RNA in situ) PMID:14681479
- Map3k14: (TS22, RNA in situ) PMID:14681479
- Map3k2: (TS28, RNA in situ) PMID:16602821; (TS22, RNA in situ) PMID:14681479; 1 more
- Map3k5: (TS22, RNA in situ) PMID:14681479; (TS23, RNA in situ) PMID:16602821; 1 more
- Map3k7: (TS28, knock-in reporter) PMID:24194600
- Map4k2: (TS28, RT-PCR)
- Map4k3: (TS22, RNA in situ) PMID:14681479
- Mapk1: (TS28, RT-PCR); (TS22, RNA in situ) PMID:14681479
- Mapk10: (TS28, RNA in situ) PMID:8717339; (TS28, RNA in situ) PMID:16602821; 1 more
- Mapk11: (TS28, knock-in reporter) PMID:24194600
- Mapk3: (TS28, RT-PCR); (TS22, RNA in situ) PMID:14681479
- Mapk6: (TS22, RNA in situ) PMID:14681479
- Mapk8: (TS27, western) PMID:16687575; (TS28, western) PMID:16687575; 1 more
- Mapk8ip2: (TS22, RNA in situ) PMID:14681479
- Mapk8ip3: (TS28, western) PMID:10629060
- Mapk9 (mitogen-activated protein kinase 9): (TS23, RNA in situ) PMID:21267068
- Mapkap1: (TS28, knock-in reporter) PMID:24194600
- Mapkapk2: (TS28, knock-in reporter); (TS28, RT-PCR)
- Mapkbp1: (TS22, RNA in situ) PMID:14681479; (TS28, knock-in reporter) PMID:24194600; 2 more
- Mapre1: (TS28, RT-PCR)
- Mapt: (TS28, immunohistochemistry) PMID:19576965
- Marchf3: (TS28, knock-in reporter) PMID:24194600
- Marcksl1 (MARCKS-like 1): (TS22, RNA in situ) PMID:14681479; (TS23, RNA in situ) PMID:16602821; 1 more
- Mars1: (TS22, RNA in situ) PMID:14681479
- Mars2: (TS28, knock-in reporter) PMID:24194600
- Marveld2: (TS28, knock-in reporter) PMID:24194600
- Mast2: (TS23, RNA in situ) PMID:16602821; (TS28, RNA in situ) PMID:16602821
- Mast3: (TS28, knock-in reporter) PMID:24194600
- Matn4: (TS28, immunohistochemistry) PMID:11279097; (TS27, immunohistochemistry) PMID:11279097
- Mau2: (TS22, RNA in situ) PMID:14681479
- Mbd1 (methyl-CpG binding domain protein 1): (TS23, RNA in situ) PMID:16602821; (TS28, RNA in situ) PMID:16602821
- Mbd2: (TS23, RNA in situ) PMID:16602821; (TS28, RNA in situ) PMID:16602821
- Mbd3: (TS23, RNA in situ) PMID:16602821; (TS28, RNA in situ) PMID:16602821
- Mbd4: (TS28, RNA in situ) PMID:16602821; (TS23, RNA in situ) PMID:16602821
- Mbd5: (TS28, knock-in reporter) PMID:25001218
- Mbd6: (TS28, knock-in reporter) PMID:24194600
- Mbnl1: (TS28, RNA in situ) PMID:15226823
- Mbp: (TS28, RT-PCR) PMID:18490449; (TS28, RT-PCR) PMID:28588446; 6 more
- Mbtps2 (membrane-bound transcription factor peptidase, site 2): (TS27, RT-PCR) PMID:19638226; (TS24, RT-PCR) PMID:19638226; 3 more
- Mc3r (melanocortin 3 receptor): (TS23, RNA in situ) PMID:16602821; (TS28, RNA in situ) PMID:16602821
- Mcam: (TS28, knock-in reporter) PMID:24194600
- Mccc1: (TS22, RNA in situ) PMID:14681479
- Mcfd2: (TS23, RNA in situ) PMID:16602821; (TS28, RNA in situ) PMID:16602821
- Mcl1: (TS28, RT-PCR)
- Mcm10: (TS22, RNA in situ) PMID:21440680
- Mcm2: (TS22, RNA in situ) PMID:21440680
- Mcm3ap: (TS22, RNA in situ) PMID:12466854
- Mcm4: (TS22, RNA in situ) PMID:21440680
- Mcm5: (TS22, RNA in situ) PMID:21440680; (TS22, RNA in situ) PMID:14681479
- Mcm7: (TS22, RNA in situ) PMID:14681479; (TS22, RNA in situ) PMID:21440680; 1 more
- Mcrs1: (TS28, knock-in reporter) PMID:24194600
- Mcts2: (TS23, RNA in situ) PMID:24063864
- Mdh1: (TS22, RNA in situ) PMID:14681479
- Mdh2: (TS22, RNA in situ) PMID:14681479; (TS22, RNA in situ) PMID:17626619
- Mdk: (TS28, RNA in situ) PMID:16602821; (TS22, RNA in situ) PMID:14681479; 1 more
- Mdm2: (TS28, RT-PCR); (TS28, RT-PCR) PMID:24013501
- Mdp1: (TS28, knock-in reporter) PMID:24194600
- Mea1: (TS28, RT-PCR)
- Meak7: (TS28, RNA in situ) PMID:26668325; (TS28, RT-PCR) PMID:26668325
- Mecp2: (TS23, RNA in situ) PMID:16602821; (TS25, immunohistochemistry) PMID:11809720; 11 more
- Med1: (TS21, RNA in situ) PMID:12270043; (TS27, RNA in situ) PMID:12270043; 6 more
- Med11: (TS28, knock-in reporter) PMID:24194600
- Med13: (TS27, RT-PCR) PMID:41663567
- Med14: (TS22, RNA in situ) PMID:14681479
- Med15 (mediator complex subunit 15): (TS28, RT-PCR) PMID:14614146
- Med24: (TS28, RNA in situ) PMID:15226823
- Med26: (TS28, RNA in situ) PMID:16602821; (TS23, RNA in situ) PMID:16602821
- Med28: (TS28, RNA in situ) PMID:15226823; (TS28, knock-in reporter) PMID:24194600
- Medag: (TS28, RNA in situ) PMID:16602821; (TS23, RNA in situ) PMID:21267068; 1 more
- Mef2a: (TS26, northern) PMID:9013788; (TS28, northern) PMID:9013788; 1 more
- Mef2c: (TS23, RNA in situ) PMID:16602821; (TS28, northern) PMID:9013788; 3 more
- Mef2d: (TS27, northern) PMID:9013788; (TS28, RT-PCR) PMID:23055939; 3 more
- Meg3 (maternally expressed 3): (TS28, RNA in situ) PMID:16356785; (TS28, RNA in situ) PMID:16342203
- Megf10: (TS28, RNA in situ) PMID:17643423
- Megf9: (TS26, immunohistochemistry) PMID:16981854; (TS28, RT-PCR) PMID:16981854; 1 more
- Meis1: (TS28, RNA in situ) PMID:16602821; (TS27, RNA in situ) PMID:15618518; 1 more
- Meis2: (TS22, RNA in situ) PMID:14681479; (TS22, RNA in situ) PMID:21440680; 2 more
- Meis3: (TS28, knock-in reporter) PMID:24194600; (TS22, RT-PCR) PMID:16679559
- Melk: (TS22, RNA in situ) PMID:14681479; (TS28, RNA in situ) PMID:16061694
- Memo1: (TS22, RNA in situ) PMID:12466854; (TS22, RNA in situ) PMID:14681479

Structure: cerebellum
Identifier: EMAPA:17787
Parent terms: part of metencephalon alar plate
Child terms with annotated genes: cerebellum intraventricular portion (20); rest of cerebellum (632); cerebellum dorsal part (4); cerebellum lateral part (7); cerebellum layer (1321); cerebellum vermis (37); cerebellar hemisphere (12); cerebellum lobe (10); cerebellum white matter (159); cerebellum Purkinje cell cluster (45); cerebellum gray matter (922); cerebellum lobule (32); cerebellum fissure (1)
